microRNA set: MSL complex (GO:0072487)
Species: Mus musculus
Database: miEAA, GO Annotations indirect mature

microRNAs (11):
- mmu-miR-466m-3p
- mmu-miR-466o-3p
- mmu-miR-362-5p
- mmu-miR-425-5p
- mmu-miR-17-5p
- mmu-miR-758-3p
- mmu-miR-1969
- mmu-miR-693-5p
- mmu-miR-3064-3p
- mmu-miR-344f-3p
- mmu-miR-3068-5p
